Organism: Homo sapiens
Source: Gene Ontology annotations
Aspect: biological process
Evidence codes: IEA electronic annotation; IMP mutant phenotype

Genes annotated directly (1):
- LHCGR (luteinizing hormone/choriogonadotropin receptor): involved in, IMP PMID:11847099

Genes annotated directly: involved in, IEA (4):
CCNA2, EDN1, EDNRA, TOP1

GO term: cellular response to luteinizing hormone stimulus
Any process that results in a change in state or activity of a cell (in terms of movement, secretion, enzyme production, gene expression, etc.) as a result of a luteinizing hormone stimulus.
Identifier: GO:0071373
Parent terms: is a response to luteinizing hormone; is a cellular response to gonadotropin stimulus; is a cellular response to peptide hormone stimulus
